Gene set: GRID1-AS1
Species: Homo sapiens
Database: Enrichr library lncHUB lncRNA Co-Expression
Set type: genes whose expression correlates most with the named gene across public RNA-seq samples
Resource: https://amp.pharm.mssm.edu/lnchub/

Genes (100):
- LHFPL4 (LHFPL tetraspan subfamily member 4)
- PCDHGB5 (protocadherin gamma subfamily B, 5)
- KIDINS220 (kinase D interacting substrate 220)
- LONRF2 (LON peptidase N-terminal domain and ring finger 2)
- LRRTM2 (leucine rich repeat transmembrane neuronal 2)
- PHYHIPL (phytanoyl-CoA 2-hydroxylase interacting protein like)
- DNM3 (dynamin 3)
- RCBTB1 (RCC1 and BTB domain containing protein 1)
- ICA1L (islet cell autoantigen 1 like)
- GPRASP1 (G protein-coupled receptor associated sorting protein 1)
- PNMA1 (PNMA family member 1)
- CRTC1 (CREB regulated transcription coactivator 1)
- FYN (FYN proto-oncogene, Src family tyrosine kinase)
- TERF2IP (TERF2 interacting protein)
- GRAMD2B (GRAM domain containing 2B)
- MAP2 (microtubule associated protein 2)
- CDS2 (CDP-diacylglycerol synthase 2)
- TSPYL4 (TSPY like 4)
- ATP8A1 (ATPase phospholipid transporting 8A1)
- PCDHGB4 (protocadherin gamma subfamily B, 4)
- MGAT4C (MGAT4 family member C)
- SCD5 (stearoyl-CoA desaturase 5)
- TRIM23 (tripartite motif containing 23)
- NOVA2 (NOVA alternative splicing regulator 2)
- DNER (delta/notch like EGF repeat containing)
- FRMPD3 (FERM and PDZ domain containing 3)
- PCDHGC4 (protocadherin gamma subfamily C, 4)
- GRIK4 (glutamate ionotropic receptor kainate type subunit 4)
- PCDHGA5 (protocadherin gamma subfamily A, 5)
- PCDHGA12 (protocadherin gamma subfamily A, 12)
- ASTN1 (astrotactin 1)
- ARMCX4 (armadillo repeat containing X-linked 4)
- RTL5 (retrotransposon Gag like 5)
- FAM168A (family with sequence similarity 168 member A)
- TLCD5 (TLC domain containing 5)
- GRID1 (glutamate ionotropic receptor delta type subunit 1)
- PCDHGA2 (protocadherin gamma subfamily A, 2)
- RIC3 (RIC3 acetylcholine receptor chaperone)
- CSRNP3 (cysteine and serine rich nuclear protein 3)
- PCDHGB1 (protocadherin gamma subfamily B, 1)
- PCDHGA1 (protocadherin gamma subfamily A, 1)
- C14orf132 (chromosome 14 open reading frame 132)
- DOCK3 (dedicator of cytokinesis 3)
- ZDHHC15 (zDHHC palmitoyltransferase 15)
- DNAJC18 (DnaJ heat shock protein family (Hsp40) member C18)
- WDR17 (WD repeat domain 17)
- GLCCI1 (glucocorticoid induced 1)
- CLASP2 (cytoplasmic linker associated protein 2)
- CIRBP (cold inducible RNA binding protein)
- PCDHGA4 (protocadherin gamma subfamily A, 4)
- NAP1L3 (nucleosome assembly protein 1 like 3)
- HDHD2 (haloacid dehalogenase like hydrolase domain containing 2)
- KIF3A (kinesin family member 3A)
- ABCA2 (ATP binding cassette subfamily A member 2)
- SLC22A17 (solute carrier family 22 member 17)
- ZNF540 (zinc finger protein 540)
- ARHGEF9 (Cdc42 guanine nucleotide exchange factor 9)
- KLHDC1 (kelch domain containing 1)
- IGIP (IgA inducing protein)
- DSCAML1 (DS cell adhesion molecule like 1)
- PCDHGC5 (protocadherin gamma subfamily C, 5)
- TUB (TUB bipartite transcription factor)
- PCDHGB6 (protocadherin gamma subfamily B, 6)
- ADGRB3 (adhesion G protein-coupled receptor B3)
- SLC8A3 (solute carrier family 8 member A3)
- KIAA0408 (KIAA0408)
- RNF146 (ring finger protein 146)
- APBB1 (amyloid beta precursor protein binding family B member 1)
- CADM2 (cell adhesion molecule 2)
- GNAO1 (G protein subunit alpha o1)
- SYT14 (synaptotagmin 14)
- PCDHGA9 (protocadherin gamma subfamily A, 9)
- PCDHGB7 (protocadherin gamma subfamily B, 7)
- CYRIA (CYFIP related Rac1 interactor A)
- LRRC4C (leucine rich repeat containing 4C)
- BEX4 (brain expressed X-linked 4)
- SCAPER (S-phase cyclin A associated protein in the ER)
- GPRASP2 (G protein-coupled receptor associated sorting protein 2)
- UNC79 (unc-79 subunit of NALCN channel complex)
- RUFY3 (RUN and FYVE domain containing 3)
- ABI2 (abl interactor 2)
- PCDHGA7 (protocadherin gamma subfamily A, 7)
- ZNF25 (zinc finger protein 25)
- NCAM1 (neural cell adhesion molecule 1)
- SCAMP5 (secretory carrier membrane protein 5)
- PCDHGA8 (protocadherin gamma subfamily A, 8)
- ATCAY (ATCAY kinesin light chain interacting caytaxin)
- APC2 (APC regulator of Wnt signaling pathway 2)
- B3GAT1 (beta-1,3-glucuronyltransferase 1)
- PCDHGA11 (protocadherin gamma subfamily A, 11)
- PCDHGA6 (protocadherin gamma subfamily A, 6)
- DPP6 (dipeptidyl peptidase like 6)
- RBSN (rabenosyn, RAB effector)
- USP11 (ubiquitin specific peptidase 11)
- MTCL3 (MTCL family member 3)
- PCDHGA10 (protocadherin gamma subfamily A, 10)
- PCDHGA3 (protocadherin gamma subfamily A, 3)
- NALCN (sodium leak channel, non-selective)
- SERINC1 (serine incorporator 1)
- PCDHGB3 (protocadherin gamma subfamily B, 3)
